Free fatty acid receptor 2 (FFAR2)
Therapeutic Target Database, clinical trial target

Gene: FFAR2
Synonyms: Gprotein coupled receptor 43; FFAR2
Class: GPCR rhodopsin
Function: G protein-coupled receptor that is activated by a major product of dietary fiber digestion, the short chain fatty acids (SCFAs), and that plays a role in the regulation of whole-body energy homeostasis and in intestinal immunity. In omnivorous mammals, the short chain fatty acids acetate, propionate and butyrate are produced primarily by the gut microbiome that metabolizes dietary fibers. SCFAs serve as a source of energy but also act as signaling molecules. That G protein-coupled receptor is probably coupled to the pertussis toxin-sensitive, G(i/o)-alpha family of G proteins but also to the Gq family (PubMed:12496283, PubMed:12711604, PubMed:23589301). Its activation results in the formation of inositol 1,4,5-trisphosphate, the mobilization of intracellular calcium, the phosphorylation of the MAPK3/ERK1 and MAPK1/ERK2 kinases and the inhibition of intracellular cAMP accumulation. May play a role in glucose homeostasis by regulating the secretion of GLP-1, in response to short-chain fatty acids accumulating in the intestine. May also regulate the production of LEP/Leptin, a hormone acting on the central nervous system to inhibit food intake. Finally, may also regulate whole-body energy homeostasis through adipogenesis regulating both differentiation and lipid storage of adipocytes. In parallel to its role in energy homeostasis, may also mediate the activation of the inflammatory and immune responses by SCFA in the intestine, regulating the rapid production of chemokines and cytokines. May also play a role in the resolution of the inflammatory response and control chemotaxis in neutrophils. In addition to SCFAs, may also be activated by the extracellular lectin FCN1 in a process leading to activation of monocytes and inducing the secretion of interleukin- 8/IL-8 in response to the presence of microbes (PubMed:21037097). Among SCFAs, the fatty acids containing less than 6 carbons, the most potent activators are probably acetate, propionate and butyrate (PubMed:12496283, PubMed:12711604). Exhibits a SCFA- independent constitutive G protein-coupled receptor activity (PubMed:23066016).

Drugs by highest clinical status
Phase 2: GLPG0974 (antagonist)
Phase 1: HL-018 (inhibitor)
Investigative: trans-2-methylcrotonic acid (agonist); AMG7703 (modulator (allosteric modulator)); PMID23589301C1 (agonist); CATPB (antagonist); (S)-4-CMTB (agonist); isobutyric acid (agonist); 1-methylcyclopropanecarboxylic acid (agonist); pentanoic acid (agonist)
